# Blood Glucose

Organism: Homo sapiens
Source: Harmonizome dataset CTD Gene-Chemical Interactions
Set type: chemical
Association: gene-chemical associations by manual literature curation
Measurement: association by literature curation

Genes (16):
ALAD, CASP3, CASP9, FGF21, FGFR1, GCG, GLP1R, GSR, IL1B, INS, NR3C1, PON2, PTGS2, RARRES2, SOD2, TRH

Link: http://ctdbase.org/detail.go?type=chem&acc=D001786
